GO term: positive regulation of bone mineralization involved in bone maturation
Species: Bos taurus
Database: Gene Ontology annotations
Description: Any process that activates or increases the frequency, rate or extent of bone mineralization involved in bone maturation.
Identifier: GO:1900159
Synonyms: up regulation of bone mineralization involved in bone maturation; up-regulation of bone mineralization involved in bone maturation; upregulation of bone mineralization involved in bone maturation
Parent terms: is a positive regulation of bone mineralization
Regulates: positively regulates bone mineralization involved in bone maturation
Aspect: biological process
Evidence codes: IDA direct assay; IEA electronic annotation

Genes annotated directly (2):
- ACTN3 (actinin alpha 3): involved in, IEA
- LTF (lactotransferrin): involved in, IDA PMID:15166119
